GO term: acetylcholine receptor signaling pathway
Species: Rattus norvegicus
Database: Gene Ontology annotations
Description: The series of molecular signals generated as a consequence of an acetylcholine receptor binding to one of its physiological ligands.
Identifier: GO:0095500
Synonyms: acetylcholine receptor signalling pathway
Parent terms: is a postsynaptic signal transduction; part of cellular response to acetylcholine
Child terms with annotated genes: G protein-coupled acetylcholine receptor signaling pathway (19)
Aspect: biological process
Evidence codes: IBA biological aspect of ancestor; IDA direct assay; IEA electronic annotation; IGI genetic interaction; ISO sequence orthology; ISS sequence or structural similarity; NAS non-traceable author statement

Genes annotated directly (11):
- Chrm3 (cholinergic receptor, muscarinic 3): involved in, ISO
- Chrna10 (cholinergic receptor nicotinic alpha 10 subunit): involved in, IEA; ISO
- Chrna2 (cholinergic receptor nicotinic alpha 2 subunit): involved in, IBA; IEA; ISO
- Chrna3 (cholinergic receptor nicotinic alpha 3 subunit): involved in, IGI with Chrnb2 (occurs in hippocampal neuron) PMID:21540349; IBA; ISO
- Chrna4 (cholinergic receptor nicotinic alpha 4 subunit): acts upstream of or within, ISO | involved in, IDA PMID:22593584; IDA PMID:9882698; ISS; IBA; 1 more
- Chrna7 (cholinergic receptor nicotinic alpha 7 subunit): involved in, IDA (occurs in hippocampal neuron) PMID:21540349; IDA (part of synaptic transmission involved in micturition) PMID:22250215; IEA; ISO
- Chrna9 (cholinergic receptor nicotinic alpha 9 subunit): involved in, IEA; ISO
- Chrnb2 (cholinergic receptor nicotinic beta 2 subunit): acts upstream of or within, ISO | involved in, IGI with UniProtKB:P04757 (occurs in hippocampal neuron) PMID:21540349; ISS; IBA; IEA; 1 more
- Ly6g6d (lymphocyte antigen 6 family member G6D): acts upstream of or within, ISO | involved in, IBA
- Ly6h (lymphocyte antigen 6 family member H): acts upstream of or within, ISO | involved in, IBA
- Lypd1 (Ly6/Plaur domain containing 1): acts upstream of or within, ISO | involved in, IBA

Genes annotated directly: acts upstream of or within, ISO (7):
Large1, Crkl, Ly6g6e, Sorbs2, Ache, Ly6e, Sorbs1

Genes annotated directly: involved in, IBA; ISO (5):
- Chrna5 (cholinergic receptor nicotinic alpha 5 subunit)
- Chrna6 (cholinergic receptor nicotinic alpha 6 subunit)
- Chrnb3 (cholinergic receptor nicotinic beta 3 subunit)
- Chrnb4 (cholinergic receptor nicotinic beta 4 subunit)
- Slurp2 (secreted Ly6/Plaur domain containing 2)

Genes annotated directly: involved in, IBA (10):
Pate14, Ly6al1, Ly6i, Chrnb1, Chrng, Pate14l1, Chrna1, Chrne, Lynx1, Chrnd

Complexes and other annotated entities (1):
- Muscle-type nicotinic acetylcholine receptor complex, alpha1-beta1-delta-gamma: involved in, NAS PMID:21480901

Further genes annotated to more specific terms (18):
- Anxa7 (annexin A7)
- Cdk5r1 (cyclin-dependent kinase 5 regulatory subunit 1)
- Chrm1 (cholinergic receptor, muscarinic 1)
- Chrm2 (cholinergic receptor, muscarinic 2)
- Chrm4 (cholinergic receptor, muscarinic 4)
- Chrm5 (cholinergic receptor, muscarinic 5)
- Gna11 (G protein subunit alpha 11)
- Gnai2 (G protein subunit alpha i2)
- Gnaq (G protein subunit alpha q)
- Hrh3 (histamine receptor H3)
- Hrh4 (histamine receptor H4)
- Itpr1 (inositol 1,4,5-trisphosphate receptor, type 1)
- Oprm1 (opioid receptor, mu 1)
- Plcb1 (phospholipase C beta 1)
- Prkcb (protein kinase C, beta)
- Rgs10 (regulator of G-protein signaling 10)
- Rgs8 (regulator of G-protein signaling 8)
- Stim1 (stromal interaction molecule 1)
